Organism: Homo sapiens
Source: Gene Ontology annotations
Aspect: biological process
Evidence codes: IBA biological aspect of ancestor; IDA direct assay; IEA electronic annotation; IGI genetic interaction; IMP mutant phenotype; ISS sequence or structural similarity; NAS non-traceable author statement; TAS traceable author statement

Genes annotated directly (67):
- IL17RB (interleukin 17 receptor B): involved in, NAS PMID:28254169
- RNF5 (ring finger protein 5): involved in, IDA PMID:19269966
- WWP2 (WW domain containing E3 ubiquitin protein ligase 2): involved in, ISS; IEA
- PRKN (parkin RBR E3 ubiquitin protein ligase): involved in, IDA PMID:15728840; IDA (has input IKBKG) PMID:17314283; TAS (has input TRAF2; has input IKBKG; has input SNCAIP; has input SNCA) PMID:18221368; IDA PMID:19880420; 2 more
- TRIM8 (tripartite motif containing 8): involved in, IDA PMID:27995356
- UBE2E2 (ubiquitin conjugating enzyme E2 E2): involved in, IDA PMID:20061386; IBA
- CBLB (Cbl proto-oncogene B): involved in, IDA PMID:40101708; IEA
- TRIM31 (tripartite motif containing 31): involved in, IDA PMID:27992402
- RNF126 (ring finger protein 126): involved in, ISS; IEA
- UBE2V1 (ubiquitin conjugating enzyme E2 V1): involved in, IDA PMID:16307917; IDA PMID:21512573; IDA PMID:31006531; IBA
- TRIM21 (tripartite motif containing 21): involved in, IMP PMID:26342464; IDA (part of cytoplasmic stress granule disassembly) PMID:36692217; IDA (part of positive regulation of non-canonical NF-kappaB signal transduction) PMID:37816088
- TRIM22 (tripartite motif containing 22): involved in, IDA (part of positive regulation of defense response to virus by host) PMID:36159777
- MAGEL2 (MAGE family member L2): involved in, IMP PMID:23452853
- IL17RA (interleukin 17 receptor A): involved in, NAS PMID:28254169
- IL17RC (interleukin 17 receptor C): involved in, NAS PMID:28254169
- IL25 (interleukin 25): involved in, NAS PMID:28254169
- IL17B (interleukin 17B): involved in, NAS PMID:28254169
- TRIM69 (tripartite motif containing 69): involved in, IDA PMID:41865946
- RNF167 (ring finger protein 167): involved in, IDA (part of negative regulation of TORC1 signaling; part of cellular response to leucine starvation) PMID:35114100
- ARIH2 (ariadne RBR E3 ubiquitin protein ligase 2): involved in, IDA PMID:19340006
- HLTF (helicase like transcription factor): involved in, IDA PMID:40680746
- TRAF6 (TNF receptor associated factor 6): involved in, IGI with UBB PMID:17135271; IDA (part of toll-like receptor 9 signaling pathway) PMID:18824541; IGI with UBB PMID:19675569; IDA PMID:19713527; 7 more
- TRIM32 (tripartite motif containing 32): involved in, IDA (part of autophagosome assembly; part of cellular response to stress) PMID:37943659; IDA (part of response to oxidative stress; part of response to starvation; part of positive regulation of autophagosome assembly) PMID:37943659
- ITCH (itchy E3 ubiquitin protein ligase): involved in, IDA PMID:18718448; IDA PMID:19592251; IDA PMID:29378950
- PRPF19 (pre-mRNA processing factor 19): involved in, IMP PMID:20595234; IMP PMID:24332808
- RNF213 (ring finger protein 213): involved in, IDA PMID:32139119; IDA PMID:33842849
- UBE2O (ubiquitin conjugating enzyme E2 O): involved in, IMP PMID:23452853
- RNF152 (ring finger protein 152): involved in, IMP PMID:25936802; IEA
- RNF8 (ring finger protein 8): involved in, IDA PMID:21911360
- TRAF2 (TNF receptor associated factor 2): involved in, IDA PMID:15258597; IDA PMID:20577214; IDA PMID:28489822; IEA
- KCMF1 (potassium channel modulatory factor 1): involved in, IDA PMID:34893540
- CDKN2A (cyclin dependent kinase inhibitor 2A): involved in, IDA PMID:18305112
- TRAF3IP2 (TRAF3 interacting protein 2): involved in, IDA PMID:19825828; NAS PMID:28254169
- IL17F (interleukin 17F): involved in, NAS PMID:28254169
- PELI2 (pellino E3 ubiquitin protein ligase family member 2): involved in, IDA PMID:38917796
- RNF39 (ring finger protein 39): involved in, IDA (part of positive regulation of cGAS/STING signaling pathway) PMID:39255680
- MUL1 (mitochondrial E3 ubiquitin protein ligase 1): involved in, IDA PMID:28763789
- IL17A (interleukin 17A): involved in, NAS PMID:28254169
- UBE2S (ubiquitin conjugating enzyme E2 S): involved in, IDA PMID:20061386
- STUB1 (STIP1 homology and U-box containing protein 1): involved in, IDA PMID:16307917
- TRIM27 (tripartite motif containing 27): involved in, IMP PMID:23452853
- BFAR (bifunctional apoptosis regulator): involved in, IDA (has input BFAR) PMID:21068390
- ARRDC4 (arrestin domain containing 4): involved in, IDA (part of positive regulation of interferon-beta production) PMID:28594402
- UBE2N (ubiquitin conjugating enzyme E2 N): involved in, IDA PMID:16307917; IDA PMID:20061386; IDA PMID:21512573; IMP PMID:25936802; 3 more
- TRIM5 (tripartite motif containing 5): involved in, IDA PMID:21512573
- XIAP (X-linked inhibitor of apoptosis): involved in, IDA PMID:29452636
- PELI1 (pellino E3 ubiquitin protein ligase 1): involved in, IMP PMID:29883609; IDA PMID:30952868; IDA (part of negative regulation of TORC1 signaling) PMID:33215753
- UBE2T (ubiquitin conjugating enzyme E2 T): involved in, IDA PMID:20061386
- RNF115 (ring finger protein 115): involved in, ISS; IEA
- RNF186 (ring finger protein 186): involved in, IDA PMID:23896122; IBA; IEA
- UBE2G1 (ubiquitin conjugating enzyme E2 G1): involved in, IDA PMID:20061386
- ZFP91 (ZFP91 zinc finger protein, atypical E3 ubiquitin ligase): involved in, IDA PMID:20682767
- TRIM65 (tripartite motif containing 65): acts upstream of or within, IDA (has input IFIH1) PMID:28031478; IMP (has input IFIH1) PMID:28031478 | involved in, IDA (part of positive regulation of interferon-beta production) PMID:28594402; IEA
- UBE2E3 (ubiquitin conjugating enzyme E2 E3): involved in, IDA PMID:20061386; IBA
- UBR2 (ubiquitin protein ligase E3 component n-recognin 2): involved in, IDA (part of positive regulation of T cell receptor signaling pathway) PMID:38225265
- SKP2 (S-phase kinase associated protein 2): involved in, IDA PMID:22464731; IEA
- IL17C (interleukin 17C): involved in, NAS PMID:28254169
- CBL (Cbl proto-oncogene): involved in, IDA PMID:40101708; IEA
- RNF135 (ring finger protein 135): involved in, IDA PMID:31006531
- MARCHF5 (membrane associated ring-CH-type finger 5): involved in, IDA (part of positive regulation of cGAS/STING signaling pathway) PMID:37916870
- UBE2D4 (ubiquitin conjugating enzyme E2 D4): involved in, IDA PMID:20061386; IBA
- TRIM3 (tripartite motif containing 3): involved in, IDA (part of positive regulation of toll-like receptor 3 signaling pathway) PMID:32878999
- IL17RE (interleukin 17 receptor E): involved in, NAS PMID:28254169
- UBE2B (ubiquitin conjugating enzyme E2 B): involved in, IDA PMID:20061386
- RNF168 (ring finger protein 168): involved in, IDA PMID:22266820
- RBX1 (ring-box 1): involved in, IDA PMID:29358211
- ZNF598 (zinc finger protein 598, E3 ubiquitin ligase): involved in, IDA PMID:36302773

Genes annotated directly: involved in, IBA (4):
AKTIP PELI3 RNF229 UBE2V2

Genes annotated directly: involved in, ISS (4):
NEDD4, RNF4, NBN, TRIM56

Shown not to apply (1):
- UBE2NL (ubiquitin conjugating enzyme E2 N like (gene/pseudogene)): involved in, IBA

Complexes and other annotated entities (6):
- Interleukin-17A receptor-ligand complex: involved in, NAS PMID:28254169
- Interleukin-17A-F receptor-ligand complex: involved in, NAS PMID:28254169
- Interleukin-17B receptor-ligand complex: involved in, NAS PMID:28254169
- Interleukin-17C receptor-ligand complex: involved in, NAS PMID:28254169
- Interleukin-17F receptor-ligand complex: involved in, NAS PMID:28254169
- Interleukin-25 receptor-ligand complex: involved in, NAS PMID:28254169

GO term: protein K63-linked ubiquitination
A protein ubiquitination process in which a polymer of ubiquitin, formed by linkages between lysine residues at position 63 of the ubiquitin monomers, is added to a protein. K63-linked ubiquitination does not target the substrate protein for degradation, but is involved in several pathways, notably as a signal to promote error-free DNA postreplication repair.
Identifier: GO:0070534
Synonyms: protein K63-linked polyubiquitination
Parent terms: is a protein polyubiquitination
